SH3RF2
Homo sapiens, miEAA, miRTarBase mature

microRNAs (35):
- hsa-miR-1827
- hsa-miR-183-3p
- hsa-miR-28-3p
- hsa-miR-340-3p
- hsa-miR-34b-3p
- hsa-miR-3614-5p
- hsa-miR-3622b-5p
- hsa-miR-3929
- hsa-miR-425-3p
- hsa-miR-4253
- hsa-miR-433-5p
- hsa-miR-4452
- hsa-miR-4478
- hsa-miR-4645-5p
- hsa-miR-4649-3p
- hsa-miR-4673
- hsa-miR-4684-5p
- hsa-miR-4722-5p
- hsa-miR-4786-5p
- hsa-miR-485-5p
- hsa-miR-548c-3p
- hsa-miR-6500-3p
- hsa-miR-6508-5p
- hsa-miR-665
- hsa-miR-6746-5p
- hsa-miR-6771-5p
- hsa-miR-6808-5p
- hsa-miR-6827-3p
- hsa-miR-6862-5p
- hsa-miR-6884-5p
- hsa-miR-6893-5p
- hsa-miR-7160-5p
- hsa-miR-769-5p
- hsa-miR-8067
- hsa-miR-940
